# pore complex assembly

Organism: Canis lupus familiaris
Source: Gene Ontology annotations
Aspect: biological process
Evidence codes: IBA biological aspect of ancestor; IEA electronic annotation

The aggregation, arrangement and bonding together of a set of components to form a pore complex. A pore complex is a small opening in a membrane that allows the passage of liquids and/or gases.

Genes annotated directly (1):
- PLEKHA7 (pleckstrin homology domain containing A7): involved in, IBA; IEA

Genes annotated directly: involved in, IEA (5):
- GSDMD (gasdermin D)
- ADAM10 (ADAM metallopeptidase domain 10)
- TSPAN33 (tetraspanin 33)
- PDZD11 (PDZ domain containing 11)
- P2RX7 (purinergic receptor P2X 7)

Further genes annotated to more specific terms (6):
- NUP107 (nucleoporin 107)
- NUP153 (nucleoporin 153)
- NUP205 (nucleoporin 205)
- NUP98 (nucleoporin 98 and 96 precursor)
- RTN4 (reticulon 4)
- TMEM170A (transmembrane protein 170A)

Identifier: GO:0046931
Synonyms: pore biosynthesis; pore formation
Parent terms: is a protein-containing complex assembly
Child terms with annotated genes: nuclear pore complex assembly (6)
